Organism: Mus musculus
Source: Rat Genome Database disease ontology annotations
Evidence codes: IAGP association of genotype and phenotype; ISO sequence orthology

Genes annotated directly (1):
- Myo3a (myosin IIIA): IAGP from MouseDO; ISO from CTD; ISO from OMIM; 1 more

Disease: autosomal recessive nonsyndromic deafness 30
An autosomal recessive nonsyndromic deafness that is characterized by prelingual onset with severe to profound, stable hearing loss and has material basis in mutations in the MYO3A gene on chromosome 10p12.1.
Identifier: DOID:0110489
Synonyms: autosomal recessive deafness 30; AUTOSOMAL RECESSIVE NONSYNDROMIC HEARING LOSS 30; DFNB30; MYO3A-RELATED CONDITION
Parent terms: is a autosomal recessive nonsyndromic deafness
